Organism: Canis lupus familiaris
Source: Gene Ontology annotations
Aspect: biological process
Evidence codes: IEA electronic annotation

Genes annotated directly: involved in, IEA (11):
RC3H1, UPF1, ZFP36, CNOT7, PNPT1, ZC3HAV1, TTC5, METTL16, CNOT1, ZFP36L1, ZFP36L2

Further genes annotated to more specific terms (53):
- NANOS2 (nanos C2HC-type zinc finger 2)
- PATL1 (PAT1 homolog 1, processing body mRNA decay factor)
- NANOS3 (nanos C2HC-type zinc finger 3)
- EIF4ENIF1 (eukaryotic translation initiation factor 4E nuclear import factor 1)
- PNLDC1 (PARN like ribonuclease domain containing exonuclease 1)
- CNOT4 (CCR4-NOT transcription complex subunit 4)
- NOCT (nocturnin)
- DIS3L2 (DIS3 like 3'-5' exoribonuclease 2)
- ALKBH5 (alkB homolog 5, RNA demethylase)
- TUT1 (terminal uridylyl transferase 1, U6 snRNA-specific)
- TRIM71 (tripartite motif containing 71)
- SAMD4B (sterile alpha motif domain containing 4B)
- YTHDF3 (YTH N6-methyladenosine RNA binding protein F3)
- CNOT3 (CCR4-NOT transcription complex subunit 3)
- CPEB3 (cytoplasmic polyadenylation element binding protein 3)
- QKI (QKI, KH domain containing RNA binding)
- TUT7 (terminal uridylyl transferase 7)
- POLR2G (RNA polymerase II subunit G)
- HELZ (helicase with zinc finger)
- PAN3 (poly(A) specific ribonuclease subunit PAN3)
- KHNYN (KH and NYN domain containing)
- TNRC6B (trinucleotide repeat containing adaptor 6B)
- PIWIL2 (piwi like RNA-mediated gene silencing 2)
- SAMD4A (sterile alpha motif domain containing 4A)
- LOC119865722 (YTH domain-containing family protein 1-like)
- NYNRIN (NYN domain and retroviral integrase containing)
- DND1 (DND microRNA-mediated repression inhibitor 1)
- PDE12 (phosphodiesterase 12)
- TUT4 (terminal uridylyl transferase 4)
- DCP1B (decapping mRNA 1B)
- A0A8I3PDC8
- ZC3H12D (zinc finger CCCH-type containing 12D)
- RC3H2 (ring finger and CCCH-type domains 2)
- DCP1A (decapping mRNA 1A)
- DCP2 (decapping mRNA 2)
- LSM1 (LSM1 homolog, mRNA degradation associated)
- ZC3H12A (zinc finger CCCH-type containing 12A)
- TOB1 (transducer of ERBB2, 1)
- TNRC6C (trinucleotide repeat containing adaptor 6C)
- DHX36 (DEAH-box helicase 36)
- PATL2 (PAT1 homolog 2)
- PAN2 (poly(A) specific ribonuclease subunit PAN2)
- RIDA (reactive intermediate imine deaminase A homolog)
- METTL14 (methyltransferase 14, N6-adenosine-methyltransferase non-catalytic subunit)
- CNOT9 (CCR4-NOT transcription complex subunit 9)
- NANOS1 (nanos C2HC-type zinc finger 1)
- PARN (poly(A)-specific ribonuclease)
- AGO2 (argonaute RISC catalytic component 2)
- DCPS (decapping enzyme, scavenger)
- CNOT6 (CCR4-NOT transcription complex subunit 6)
- PLEKHN1 (pleckstrin homology domain containing N1)
- TNRC6A (trinucleotide repeat containing adaptor 6A)
- YTHDF2 (YTH N6-methyladenosine RNA binding protein F2)

GO term: positive regulation of mRNA catabolic process
Any process that increases the rate, frequency, or extent of a mRNA catabolic process, the chemical reactions and pathways resulting in the breakdown of RNA, ribonucleic acid, one of the two main type of nucleic acid, consisting of a long, unbranched macromolecule formed from ribonucleotides joined in 3',5'-phosphodiester linkage.
Identifier: GO:0061014
Parent terms: is a positive regulation of catabolic process; is a regulation of mRNA catabolic process; is a positive regulation of mRNA metabolic process
Regulates: positively regulates mRNA catabolic process
Child terms with annotated genes: positive regulation of nuclear-transcribed mRNA poly(A) tail shortening (11); mRNA destabilization (54); positive regulation of nuclear-transcribed mRNA catabolic process, deadenylation-dependent decay (12); positive regulation of deadenylation-independent decapping of nuclear-transcribed mRNA (1); negative regulation of 3'-UTR-mediated mRNA stabilization (3)
